Organism: Homo sapiens
Source: CellMarker 2.0
Tissue: White matter
Condition: normal

Marker genes (2):
- GJA1 (gap junction protein alpha 1): experiment (PMID 30747918)
- AQP4 (aquaporin 4): experiment (PMID 30747918)

Cell type: Astrocyte, White matter
Cell Ontology: CL:0000127
Papers: Altered human oligodendrocyte heterogeneity in multiple sclerosis. Nature 2019 (PMID 30747918)
